Iphc, Cochlea
Mus musculus, singleCellBase

Papers: Characterization of the development of the Mouse cochlear epithelium at the single cell level
Tissue: Cochlea

Markers, PMID 32404924 (1):
Matn4
